Gene list: NCIH446 LUNG
Species: Homo sapiens
Database: Enrichr library Cancer Cell Line Encyclopedia
Set type: genes highly expressed in a cancer cell line relative to other lines
Resource: https://portals.broadinstitute.org/ccle/home

Genes (327):
ADAM11, WSCD1, FAM131A, GRIA2, SYN1, CNR1, LOC643923, ARPP21, CLEC1A, NALF2, LOC339352, LY6H, SYT4, ADGRB3, CAMK2N2, RTN4RL2, GPR68, FAM181B, DACT3, BRSK2, IGSF21, NEUROG2, NMNAT2, COL9A1, CDH9,
ZFPM2, RAB39A, VXN, MAPK8IP2, RIMS1, ARHGEF25, NEUROD4, CNKSR2, FDXR, PAK5, CLVS1, EDA, KIF26A, NDP, ZNF385D, TMEM198, ATP6V1G2, LRFN5, APC2, UNC13A, RPRML, SYNPR, IGSF11, BARHL1, C14orf180,
CABP7, ZBTB18, KCNJ8, HDGFL2, RASL11B, GRIA4, MAPT, GAP43, DAPL1, PTGFR, KCND2, PCIF1, DAND5, BHLHE22, NIM1K, GRIK5, ETNPPL, FOXG1, ZIC5, RAC3, SPOCK3, LOC100130503, PDE1A, UNC79, RAMP2,
KCNB1, FGF14, PCDH8, TRPC6, CACNA2D1, FEZF2, TUBA3C, LAMP5, SLCO5A1, CYYR1, PAGE1, HOXD3, LOC100144602, CRTAC1, ADAM22, KCNH7, SLN, MAMSTR, LOC100507560, LOC100128239, UNC5A, ELAVL2, GPR12, RIC3, SLITRK1,
INSM1, MVB12A, PODXL2, SVOP, GNAO1, CORO2B, GDAP1L1, NKAIN1, RIPPLY2, NDST3, TMEM145, SH3GL2, LIN7A, LOC100506122, CAMKV, TENM1, NETO1, ATOH8, NWD2, LRP1B, DOC2A, PRELP, NRG3, NCAM1, CLSTN2,
SLC17A6, FBLL1, CLVS2, DPYSL5, PPP3CA-DT, SEZ6, RBFOX3, MYT1L, RNF150, CDH7, COLGALT2, RPH3A, LHFPL4, TP73, CTAG2, NRSN1, PIK3R2, ROBO2, FGF12, PTCHD1, BOC, NTS, ZFYVE9, CPO, XKR4,
HMGCLL1, RIOX2, CDH12, LRRN2, PPP1R17, PPFIA2, SCARNA2, PLCXD3, RNF182, NTRK3, DCC, CYP7B1, NDST4, ADRA2A, TSPAN12, NCAM2, SLC8A2, ISLR, SLC24A2, CNTN3, PCDHAC2, FAM182B, LOC100507193, CCSER1, NPAS4,
LENG1, TRDC, TMEM59L, LINC01551, KCNC1, SNAP25, DCAF4L2, WFIKKN2, NALCN, PHEX, MFAP4, MC4R, PDYN, GABRA1, KCNA1, ITGA7, FXYD6, MYBPC1, TSPAN18, RTN4R, ST8SIA3, SNAP91, CDH18, EGFEM1P, ICAM5,
COLCA1, SNCB, PPDPFL, TMEFF2, ADGRG4, GMNC, DCX, TAFA5, ELAVL3, TRHR, PHF21B, FUT9, CA10, RAB3A, EPHA3, NEUROD2, KCNC2, KCNJ6, TRAM1L1, CTNND2, MAST1, CNTN1, KCNB2, LRRC7, CARTPT,
PRDM6, CHODL, GABRB2, ZNF219, MAN1C1, SNCAIP, ALX3, SOX18, CNTNAP5, DTNA, RASSF9, DGCR5, HGF, ANKRD30B, SLITRK3, FAM124B, MAGEA10, HRCT1, NTNG1, SYNDIG1, SPTBN4, PLA2G3, GALNT16, FRS3, C8orf48,
GPM6A, NRXN1, AMPH, KCTD16, RTN1, SSTR2, PIANP, EPHA6, ENHO, BRINP1, GAS2, HCN1, SLC1A2, KCNJ3, PLPPR5, GGT7, COL8A2, SCG3, CCDC85A, GPC3, PLPPR1, STMN2, LINC01549, ZDHHC22, ELN,
M1, CDH5, LOC728052, PAX6, DOK6, PDE2A, ATP1A3, NEUROD1, ARHGDIG, FUZ, CPLX3, NOVA1, OTUD7A, MAPK8IP1, GABRA2, KCNJ4, CNTFR, RNF112, NXPH2, BOLA3-DT, AP3B2, ATP2B2, SYNGR4, FABP7, KCNQ2,
GABRG2, OLFM3, LINC02078, MIR7-3HG, LOC100505483, RALYL, GLI4, GRIK4, CRLF1, NEGR1, KLHL17, SEZ6L, BRSK1, PLD5, SRRM4, PPP2R2B, CSRNP3, DCLK2, SYT6, TMEM74, LSAMP, TRIM36, CCDC152, DRD4, PDE8B,
CBLN1, ADGRB2
